Organism: Rattus norvegicus
Source: Gene Ontology annotations
Aspect: molecular function
Evidence codes: IEA electronic annotation

Genes annotated directly (1):
- Pnpo (pyridoxamine 5'-phosphate oxidase): enables, IEA

Further genes annotated to more specific terms (23):
- 4930438A08Rikl (RIKEN cDNA 4930438A08 gene like)
- Aoc1 (amine oxidase, copper containing 1)
- Aoc3 (amine oxidase, copper containing 3)
- Aspdh (aspartate dehydrogenase domain containing)
- Dao (D-amino-acid oxidase)
- Ddo (D-aspartate oxidase)
- Doxl1 (diamine oxidase-like protein 1)
- Doxl2 (diamine oxidase-like protein 2)
- Gldc (glycine decarboxylase)
- Glud1 (glutamate dehydrogenase 1)
- Il4i1 (interleukin 4 induced 1)
- Lao1 (L-amino acid oxidase 1)
- Lox (lysyl oxidase)
- Loxl1 (lysyl oxidase-like 1)
- Loxl2 (lysyl oxidase-like 2)
- Loxl3 (lysyl oxidase-like 3)
- Loxl4 (lysyl oxidase-like 4)
- Maoa (monoamine oxidase A)
- Maob (monoamine oxidase B)
- Ppox (protoporphyrinogen oxidase)
- Rnls (renalase, FAD-dependent amine oxidase)
- Svs1 (seminal vesicle secretory protein 1)
- Vcam1 (vascular cell adhesion molecule 1)

GO term: oxidoreductase activity, acting on the CH-NH2 group of donors
Catalysis of an oxidation-reduction (redox) reaction in which a CH-NH2 group acts as a hydrogen or electron donor and reduces a hydrogen or electron acceptor.
Identifier: GO:0016638
Parent terms: is a oxidoreductase activity
Child terms with annotated genes: D-amino-acid dehydrogenase activity (1); oxidoreductase activity, acting on the CH-NH2 group of donors, NAD or NADP as acceptor (2); oxidoreductase activity, acting on the CH-NH2 group of donors, oxygen as acceptor (21); oxidoreductase activity, acting on the CH-NH2 group of donors, disulfide as acceptor (1)
